Compound: DIFLOXACIN
Species: Homo sapiens
Database: Probes & Drugs

Targets (5):
- LMNA (lamin A/C): biochemical pActivity 4.75
- KMT2A (lysine methyltransferase 2A): biochemical pActivity 4.5
- GYRA: inhibitor; drug target
- GYRB: inhibitor; drug target
- MEN1 (menin 1): biochemical pActivity 4.5
